Organism: Homo sapiens
Source: ChEA3 tissue library, endocrine glands
Content: genes co-expressed with the factor in samples of this tissue

Co-expressed genes (300):
MTND4P4, DQX1, RP11-486O13.3, BOLA2P2, TSGA10IP, RP11-8P13.1, RP11-21G15.1, RP11-453D16.2, RPSAP66, RPS3AP14, OR52N4, CCR12P, BTF3L4P4, SP3P, PTGER4P2, IPPKP1, RP11-748L13.7, U66059.29, RP1-56K13.6, PSMD8P1, RP11-126O22.9, RP11-379B18.1, PRSS59P, POTEB, CH17-8C20.5,
RP11-748L13.2, RP11-813P10.2, AC004980.8, CTD-2528L19.3, MTND4P5, OR1K1, RP4-654H19.2, PRR25, CBX1P3, CTD-3107M8.1, RP11-83M16.1, OR5F1, TEDDM2P, MTND1P27, RP11-169K17.2, KRTAP10-6, FABP5P1, DRD5, RP11-550C4.4, CIR1P1, GABRB1, CALHM5, RPS20P5, LLNLR-271C9.1, RP11-368J22.2,
RP11-777B9.4, OR7E104P, SPCS2P1, RP11-417J1.3, RP4-603I14.3, PPIAP27, MIX23P1, AC108448.2, RNASE13, AC133141.1, RPL37P1, TMEM270, SAGE4P, SNRPGP10, RP11-401N16.2, RDH14, RP11-49G2.4, RP11-380G5.3, RP11-404P21.8, CBX1P1, TWIST2, RPL35AP32, EIF4BP8, CFL1P6, RPL17P26,
MATN4, RP11-432F4.2, RP11-365H23.1, GS1-21A4.2, RP11-167N24.3, ADAM8, HNRNPA1P65, ADH5P4, ARX, RPL37AP1, RP4-725G10.3, NIFKP3, RPS18P6, RHBDF1P1, TXNDC2, PPIAP23, NTSR1, PABIR1, OSTCP1, RPS27AP2, RTN4IP1, CYP2AB1P, RP11-172F4.2, RP11-298C3.2, BOLA3P3,
RP1-140K8.2, RPS12P27, SAMM50, LAMTOR3P2, AC004129.9, PMCHL1, CTD-2515H24.1, RAD23BP1, RP11-390F4.2, RPL12P15, AGGF1P8, SYCE2, SPDYE19P, CTB-31N19.4, RPL36AP29, RP11-398J16.1, RP11-20I20.1, RPL35P4, MUCL1, RPGR, RP11-8J23.1, AC080125.1, PFN4, RPS3AP43, GPR63,
HENMT1, RPL7AP3, RPL17P25, TSSK6, MYL12BP1, RP11-752P2.2, DYNLT4, MEX3A, NPM1P31, PFN1P11, VWA3B, ALMS1P1, CNGA4, RP11-629F19.1, CARM1LP, TTLL2, FAM241B, ZNF92, RP11-342F17.2, RP4-781L3.1, RPL37AP8, SMIM12, NUP210L, ANXA8, AC109829.2,
RP11-318A15.7, ZNF426, NXNL1, AF121897.4, MAP1A, RPL5P14, FOXH1, RP11-364M6.1, EYS, HNRNPA3P7, BLK, RP11-728C8.1, LRRC71, NFE2L3P1, LCMT1, RP11-510M2.7, SYT3, RAET1E, PGM2, PI3, RP11-520H14.1, JPH4, GATA4, FAM169BP, CTD-2207O23.10,
RP11-221H10.2, LRRC17, WASHC2FP, SPDYE9, NXPE4, RPL6P8, RP11-2C24.9, DNAJC19P1, OTOG, GNPDA2, TRIM27, GXYLT1P5, CAPN11, CLDN10, RP11-305L7.5, OR8S1, AC008810.1, AL135745.1, RPL5P32, TLCD5, RP11-262D11.2, RP11-70F11.2, CCDC82, AC073551.1, OR7A17,
ZP2, C8orf58, HOXC9, GDPD2, CTD-3214H19.12, AC138517.6, SNAPC5, LEFTY2, RP11-438L7.3, RPL21P42, EXO5, CDC7, TSPAN6, RP11-603J24.7, RP11-126D17.1, UBE2J2, GAPDHP24, DRD4, FMO6P, CD79A, WASHC2EP, MLC1, CST2, IL3RA, RPL35P2,
RPS11P6, MYO16, AC010412.1, AC022405.1, UBE2V1P2, SNX24, ACP3, AC009302.2, EID2B, ASB10, RNF25, RP11-360D2.2, PRDM14, RP11-219G10.1, CTC-329H14.1, CTD-3105H18.14, RP11-407P18.1, IL17RB, ARF5, SAC3D1, ZNF581, CFL1P4, DCP1B, REXO1L6P, RP11-165H4.2,
PDSS1, SSX5, ZNF514, RP11-83M16.3, TTC41P, NUBP1, RP11-809N15.3, LHCGR, SEMA5A, CELA2A, RPL37P15, USP45, ANKRD13C-DT, WRAP73, ACTG2, MND1, CA1, CPHL1P, EIF2B1, PCDHGA1, VWDE, RPL9P18, CTC-444N24.9, RNF223, HNRNPA1P56,
YWHAZP3, ABT1, RPL21P123, VDAC1P4, RP11-234N17.1, SC22CB-1E7.1, ZMAT5, RPSAP46, RP11-158C21.2, RP11-400K9.1, AC092798.2, CTD-2302E22.1, NUFIP1, SOSTDC1, PEMT, AC007041.2, NKAIN4, IFITM1, AC092106.1, MEIS2, SRPRB, SNAI2, RPS7P3, GYS1, RPS19P1

Transcription factor: SOX8 (SRY-box transcription factor 8)
